# chromatin silencing complex

Organism: Macaca mulatta
Source: Gene Ontology annotations
Aspect: cellular component
Evidence codes: IBA biological aspect of ancestor; IEA electronic annotation

Any protein complex that mediates changes in chromatin structure that result in transcriptional silencing.

Genes annotated directly (2):
- BAHD1 (bromo adjacent homology domain containing 1): part of, IEA; IBA
- SUZ12 (SUZ12 polycomb repressive complex 2 subunit): part of, IBA; IEA

Genes annotated directly: part of, IEA (7):
- EZH2 (enhancer of zeste 2 polycomb repressive complex 2 subunit)
- SIRT1 (sirtuin 1)
- SUV39H1 (SUV39H1 histone lysine methyltransferase)
- YY1 (YY1 transcription factor)
- EED (embryonic ectoderm development)
- RRP8 (ribosomal RNA processing 8)
- SMARCA5 (SWI/SNF related, matrix associated, actin dependent regulator of chromatin, subfamily a, member 5)

Further genes annotated to more specific terms (5):
- MPHOSPH8 (M-phase phosphoprotein 8)
- PPHLN1 (periphilin 1)
- RB1 (RB transcriptional corepressor 1)
- TASOR (transcription activation suppressor)
- TASOR2 (transcription activation suppressor family member 2)

Identifier: GO:0005677
Parent terms: is a nuclear protein-containing complex
Child terms with annotated genes: eNoSc complex (3); chromatin lock complex (1); HUSH complex (3); HUSH2 complex (3)
